regulation of phosphatidylcholine catabolic process
Homo sapiens, miEAA, miRPathDB GO Biological process mature

microRNAs (1):
- hsa-miR-450b-5p
